Disease: neurodevelopmental disorder with intellectual, visual, and language impairment
Species: Danio rerio
Database: Alliance of Genome Resources disease annotations
Description: An autosomal dominant intellectual developmental disorder that is characterized by these cardinal features as well as motor delay, seizures, microcephaly, and dysmorphic features and that has material basis in heterozygous mutation in the PIP5K1C gene on chromosome 19p13.
Identifier: DOID:0081466
Parent terms: is a autosomal dominant intellectual developmental disorder
Evidence codes: IEA electronic annotation

Associated genes (2):
- pip5k1cb (phosphatidylinositol-4-phosphate 5-kinase, type I, gamma b): implicated via orthology, IEA based on PIP5K1C (Hsa)
- pip5k1ca (phosphatidylinositol-4-phosphate 5-kinase, type I, gamma a): implicated via orthology, IEA based on PIP5K1C (Hsa)
